# Translation regulation

Organism: Homo sapiens
Source: Human Protein Atlas

Genes (127):
ABCE1, AGO1, AGO2, AGO3, AGO4, AKT1, AKT2, ALKBH1, BOLL, BZW1, BZW2, CASC3, CNOT1, CNOT10, CNOT11, CNOT2, CNOT3, CNOT6, CNOT6L, CNOT7, CNOT8, CNOT9, CPEB1, CPEB2, CPEB3,
CTIF, DAP, DAPK1, DAPK3, DAZL, DDX25, DDX3X, DHX36, DHX9, DNAJC3, EIF2A, EIF2AK3, EIF2AK4, EIF2S1, EIF4A3, EIF4E, EIF4E1B, EIF4E2, EIF4E3, EIF4EBP1, EIF4EBP2, EIF4EBP3, EIF4ENIF1, EIF4G1, EIF4G2,
EIF4G3, EPRS1, FMR1, GAPDH, GCN1, GEMIN5, HABP4, HBS1L, HRURF, HTATIP2, IFRD2, IGF2BP1, IGF2BP2, IGF2BP3, IMPACT, KBTBD8, KLHL25, LARP1, LARP4B, LARP6, LSM14A, LSM14B, MAGOH, MIF4GD, MIURF,
MKNK1, MKNK2, MRPS27, MTG1, MTG2, NANOS1, NANOS2, NANOS3, NCBP1, NCBP2, NCK1, NCK2, NEURL1, NGDN, NIBAN1, PA2G4, PAIP1, PAIP2, PAIP2B, PELO, PIWIL1, PIWIL2, PIWIL3, PIWIL4, PKM,
POLDIP3, PPP1R15A, PPP1R15B, PTCD3, PUM1, PUM2, PYM1, QKI, RACK1, RBM24, RBM8A, RGS2, RPL13A, RPS3, RPS6KB1, SAMD4A, SARNP, SERBP1, SYNCRIP, TACO1, TARBP2, TNRC6A, TNRC6B, TNRC6C, UNK,
ZNF385A, ZNF706
